factorlike
Homo sapiens, Harmonizome dataset GeneRIF Biological Term Annotations

Set type: biological term
Association: gene-biological term associations from literature-supported statements describing functions of genes
Measurement: association by literature curation

Genes (43):
TNFRSF21 EGFL7 ADAM12 FBN1 F3 CLDN3 ARL15 PIK3CA PCSK9 BATF TNFRSF12A HBEGF POFUT1 EGFR IL1B WIF1 F10 LTBP1 MIR202 TIMP1 LAMC2 NRDC TNC ICAM1 CDH13
BCAR3 MAPK3 ARL8B PTAFR APP ADGRE2 NEWENTRY ARL11 IGFL1 ARL5A UMOD TNFSF15 IL9 LDLR PLAU IGFLR1 THBS1 HABP2
